GO0021978 telencephalon regionalization
Mus musculus, miEAA, miRWalk GO mature

microRNAs (7):
- mmu-miR-20a-5p
- mmu-miR-541-5p
- mmu-miR-106b-5p
- mmu-miR-17-5p
- mmu-miR-124-3p
- mmu-miR-425-5p
- mmu-miR-9-5p
